# mitotic DNA damage checkpoint signaling

Organism: Caenorhabditis elegans
Source: Gene Ontology annotations
Aspect: biological process
Evidence codes: IBA biological aspect of ancestor

A signal transduction process involved in mitotic DNA damage checkpoint.

Genes annotated directly (2):
- chkr-2 (non-specific serine/threonine protein kinase): involved in, IBA
- chk-2 (Serine/threonine-protein kinase chk-2): involved in, IBA

Further genes annotated to more specific terms (14):
eme-1, chk-1, cdk-1, fcd-2, mre-11, mus-81, tipn-1, txt-2, kin-34, kin-33, cdt-2, hpr-9, Y43D4A.6, hpr-17

Identifier: GO:0044773
Synonyms: intracellular signaling cascade involved in mitotic DNA damage checkpoint; mitotic DNA damage checkpoint; signal transduction involved in mitotic DNA damage checkpoint
Parent terms: is a DNA damage checkpoint signaling; is a mitotic DNA integrity checkpoint signaling
Child terms with annotated genes: mitotic G2 DNA damage checkpoint signaling (8); mitotic intra-S DNA damage checkpoint signaling (7)
